Organism: Homo sapiens
Source: Enrichr library Rare Diseases AutoRIF Gene Lists
Set type: genes associated with a disease
Resource: https://amp.pharm.mssm.edu/geneshot/

Genes (110):
- MVD (mevalonate diphosphate decarboxylase)
- BAP1 (BRCA1 associated deubiquitinase 1)
- NODAL (nodal growth differentiation factor)
- GPI (glucose-6-phosphate isomerase)
- POR (cytochrome p450 oxidoreductase)
- KY (kyphoscoliosis peptidase)
- NFE2L2 (NFE2 like bZIP transcription factor 2)
- DCK (deoxycytidine kinase)
- ARID1A (AT-rich interaction domain 1A)
- PCNA (proliferating cell nuclear antigen)
- FAP (fibroblast activation protein alpha)
- PCCA (propionyl-CoA carboxylase subunit alpha)
- GLI1 (GLI family zinc finger 1)
- CDX2 (caudal type homeobox 2)
- BRCA1 (BRCA1 DNA repair associated)
- CXCR4 (C-X-C motif chemokine receptor 4)
- AGA (aspartylglucosaminidase)
- CD4 (CD4 molecule)
- CCND1 (cyclin D1)
- BRAF (B-Raf proto-oncogene, serine/threonine kinase)
- MUC2 (mucin 2, oligomeric mucus/gel-forming)
- GAL (galanin and GMAP prepropeptide)
- PROM1 (prominin 1)
- REN (renin)
- BTC (betacellulin)
- HGF (hepatocyte growth factor)
- GAN (gigaxonin)
- CD68 (CD68 molecule)
- ABO (ABO, alpha 1-3-N-acetylgalactosaminyltransferase and alpha 1-3-galactosyltransferase)
- CTNNB1 (catenin beta 1)
- CRP (C-reactive protein)
- GEM (GTP binding protein overexpressed in skeletal muscle)
- CCK (cholecystokinin)
- EZH2 (enhancer of zeste 2 polycomb repressive complex 2 subunit)
- CDKN2A (cyclin dependent kinase inhibitor 2A)
- CD24 (CD24 molecule)
- IDH2 (isocitrate dehydrogenase (NADP(+)) 2)
- KRAS (KRas proto-oncogene, GTPase)
- ANG (angiogenin)
- MKI67 (marker of proliferation Ki-67)
- HCCS (holocytochrome c synthase)
- MARCO (macrophage receptor with collagenous structure)
- CEACAM5 (CEA cell adhesion molecule 5)
- PTEN (phosphatase and tensin homolog)
- MUC1 (mucin 1, cell surface associated)
- GPC3 (glypican 3)
- TERT (telomerase reverse transcriptase)
- EPCAM (epithelial cell adhesion molecule)
- AFP (alpha fetoprotein)
- TP53 (tumor protein p53)
- MSH2 (mutS homolog 2)
- CDH1 (cadherin 1)
- CD274 (CD274 molecule)
- HP (haptoglobin)
- STAT3 (signal transducer and activator of transcription 3)
- ABCG2 (ATP binding cassette subfamily G member 2 (JR blood group))
- VEGFC (vascular endothelial growth factor C)
- AIP (AHR interacting HSP90 co-chaperone)
- BAD (BCL2 associated agonist of cell death)
- POLE (DNA polymerase epsilon, catalytic subunit)
- PIK3CA (phosphatidylinositol-4,5-bisphosphate 3-kinase catalytic subunit alpha)
- CD34 (CD34 molecule)
- MMP2 (matrix metallopeptidase 2)
- NOTCH1 (notch receptor 1)
- MYC (MYC proto-oncogene, bHLH transcription factor)
- BAX (BCL2 associated X, apoptosis regulator)
- SLC29A1 (solute carrier family 29 member 1 (Augustine blood group))
- S100P (S100 calcium binding protein P)
- IDH1 (isocitrate dehydrogenase (NADP(+)) 1)
- SMAD4 (SMAD family member 4)
- BIRC5 (baculoviral IAP repeat containing 5)
- TNF (tumor necrosis factor)
- HIF1A (hypoxia inducible factor 1 subunit alpha)
- ITCH (itchy E3 ubiquitin protein ligase)
- MUC6 (mucin 6, oligomeric mucus/gel-forming (gene/pseudogene))
- CASP3 (caspase 3)
- MUC5AC (mucin 5AC, oligomeric mucus/gel-forming)
- HGD (homogentisate 1,2-dioxygenase)
- PTGS2 (prostaglandin-endoperoxide synthase 2)
- ARC (activity regulated cytoskeleton associated protein)
- MMP9 (matrix metallopeptidase 9)
- CD44 (CD44 molecule (IN blood group))
- KIT (KIT proto-oncogene, receptor tyrosine kinase)
- VEGFA (vascular endothelial growth factor A)
- RRM1 (ribonucleotide reductase catalytic subunit M1)
- TGFB1 (transforming growth factor beta 1)
- CDKN1A (cyclin dependent kinase inhibitor 1A)
- ROS1 (ROS proto-oncogene 1, receptor tyrosine kinase)
- ERBB2 (erb-b2 receptor tyrosine kinase 2)
- MUC4 (mucin 4, cell surface associated)
- CCS (copper chaperone for superoxide dismutase)
- EGF (epidermal growth factor)
- GNAS (GNAS complex locus)
- BCR (BCR activator of RhoGEF and GTPase)
- NRAS (NRAS proto-oncogene, GTPase)
- EGFR (epidermal growth factor receptor)
- DCC (DCC netrin 1 receptor)
- HPD (4-hydroxyphenylpyruvate dioxygenase)
- IDE (insulin degrading enzyme)
- IL6 (interleukin 6)
- APC (APC regulator of Wnt signaling pathway)
- S100A4 (S100 calcium binding protein A4)
- INHA (inhibin subunit alpha)
- FGFR2 (fibroblast growth factor receptor 2)
- FOXP3 (forkhead box P3)
- IMP3 (IMP U3 small nucleolar ribonucleoprotein 3)
- RHO (rhodopsin)
- SOX9 (SRY-box transcription factor 9)
- MTOR (mechanistic target of rapamycin kinase)
- ABCB1 (ATP binding cassette subfamily B member 1)

Gene list: Biliary tract cancer
